Organism: Caenorhabditis elegans
Source: WormCat

Genes (67):
C24B9.3, C28G1.6, C30G4.4, C34F6.10, C39F7.5, C48E7.6, chhy-1, dgn-1, dgn-2, dgn-3, egg-6, emb-9, epi-1, F01D5.2, F01D5.3, F14H12.3, F31F7.2, F43C11.7, F46F11.7, F54A3.2, fbn-1, H02F09.3, hse-5, hst-2, hst-3.1,
hst-6, lam-1, lam-3, madd-2, mec-9, mig-6, mua-3, ndnf-1, noah-1, ost-1, pgap-1, pgap-2, rcs-1, rig-5, rpn-13, scl-20, slt-1, spon-1, sqv-2, sqv-3, sqv-8, T23B12.5, tsp-16, tsp-20, tsp-9,
unc-22, unc-52, vab-10, vmo-1, Y39F10C.1, Y54E2A.9, Y64G10A.7, zig-1, zig-10, zig-11, zig-2, zig-3, zig-4, zig-5, zig-6, zig-7, zig-8

Category: Extracellular material: matrix
